Gene list: PCI-04B
Species: Homo sapiens
Database: Enrichr library DepMap WG CRISPR Screens Sanger CellLines 2019
Set type: genes whose CRISPR knockout reduces the fitness of a cancer cell line
Resource: https://depmap.org/

Genes (350):
NBAS MMGT1 PIK3C3 DERL1 FCHO2 KRTAP12-4 SVBP HYOU1 STN1 RAB6A CMC1 PTDSS1 MRPS12 NOP53 TYMS WDR73 MIX23 COG3 NSMCE4A PNISR SRPRB EIF4E2 C12orf75 PFDN5 UQCRH
YWHAE EDDM3B SHQ1 TRAIP TTC4 EDF1 BTAF1 RAB1A COG7 LEMD2 C6orf89 KRTAP4-7 SUMO2 KRTAP19-6 HGS ELP2 GAR1 CDCA5 FXN GFER MRPS18C MSTO1 BTF3L4 C19orf53 SCGB1C1
STIL SLC25A38 SUMO1 NRBF2 ELOF1 DNAJB6 EIF4H NDOR1 CTPS1 ALG13 PCYOX1 POLR2M MTPAP MAU2 GTF3C4 DNMT1 RTEL1 SUPT4H1 AGAP7P MPHOSPH8 COX20 DDA1 TOMM20 RMI1 GET1
CLASRP GTF3C5 PARL ING3 FEN1 DIS3 CTAG1B MRPL10 NOP9 CYB5B IPO9 MBTPS2 PSG2 GEMIN2 RRP36 PIGL SLC4A7 UBA6 ERCC6-PGBD3 NSMCE2 CRLS1 ARL4A CCDC181 DNAAF10 ESCO2
GET4 ARPC2 MAP1LC3B SPRR1B RPL26L1 HNRNPF WDR7 GET3 NSMCE1 RPL39L COG6 TAF13 COX19 FAM25A AMY1B BIRC6 TMEM258 NMT1 SSX1 YWHAZ MED24 H3C11 FAHD2B RTCB UQCRQ
ACTB MRPL11 DDX11 AGL DSTN URM1 VDAC2 HEPN1 MRPL50 DNAJC9 KATNB1 USP8 ELP5 KRTAP10-3 GABPB1 AIRIM ASCC3 NDC1 PPP4R2 XPOT MIS18BP1 ABHD17A MED29 PPP1CA UBE2H
TNPO1 INS FANCI BRI3 SHLD2 TLK2 SYVN1 KDM8 ARHGEF7 POTEE AIFM1 MCPH1 MRPS34 EGFR AARS2 IGLON5 TAFAZZIN NUP35 RPL10 PAPOLA PFN1 SASS6 PRP4K MSH2 MRPS22
PIGC ADAT3 CAND1 COG8 TIMM22 ACTR8 THAP11 IMMT NAA25 CDK6 CTU1 ZRSR2 DHPS CRIPTO WBP1 TBP BNIP3 TRIM49 RIC1 EXTL2 NFE2L3 METAP2 MAEA XAGE3 YEATS4
ZNF141 MRPL35 MT1A ISY1-RAB43 SRP72 CCDC144A SRP14 EXOC1 AMD1 IDH3A GTF3C3 COA5 NDUFAB1 GTF2H4 IDI1 PPIL1 PPAT PDSS1 RPRD1B FNTB HIKESHI GTF2H2 GPHRA SMG7 B3GALNT1
AP3S1 NELFA POLR1E CACYBP MRGBP KRTAP5-8 PPP2R3C HIGD2A TXNRD1 ZNF431 UFC1 PIGY MTRF1L TELO2 SUCLA2 SEC63 PITRM1 COPS7A SEC61B BIRC2 BAK1 DNAJA1 VCF2 NAE1 PRAC1
HMGB3 NFYB PPP1R14B EMC7 UCHL5 MYH9 PDCD2 HBS1L HSPD1 LIN28A PELO BOLA3 UTP23 TRPM7 PAIP2 NSMCE3 ZCCHC7 RLIM UROD PIN4 TRAM1L1 GYPE KNTC1 PPP1R15B NCKAP5L
CDIPT CIRSR MRPL49 ACTR1A RPN1 CTU2 NOTCH2NLA AP3M1 OTUD5 POLR1G CAB39 ST3GAL1 SMS AP1S2 ZNF85 H2AC12 THG1L ATP6V0E1 VPS13D BTBD7 MED12 OIP5 ORC3 RNF4 TYRO3
TIPARP SHLD1 ZNF730 LCE2B RBM10 VHL ATP5PD SLC25A5 EEF2KMT GPR61 RPN2 COIL POLRMT ERCC6L AZI2 PKN2 MATR3 RAP1B ACLY GNB1L ZNF236 MAD2L1BP SUGT1 MRPS18A RBM48
TMEM242 ZNF285 HNRNPM ATL2 ATP5PB TMEM126B VTI1B TIMM29 TSEN54 PFDN1 PTMS FDPS UBA3 CAP1 NPHS2 DEFB4A ACTR3 CEND1 NFATC2IP DDX55 LGALS9 RAB18 H2BC12 MBTPS1 HSP90B1
